Organism: Homo sapiens
Source: Probes & Drugs

Targets (4):
- BLANDM-1: biochemical pActivity 5.04
- KMT2A (lysine methyltransferase 2A): biochemical pActivity 4.5
- FFP: biochemical pActivity 5.55
- FBXO3 (F-box protein 3): biochemical pActivity 4.85

Compound: BAY32-5915
